glycosaminoglycan biosynthetic process
Caenorhabditis elegans, Gene Ontology annotations

The chemical reactions and pathways resulting in the formation of glycosaminoglycans, any one of a group of linear polysaccharides composed of repeating disaccharide units.

Identifier: GO:0006024
Synonyms: glycosaminoglycan anabolism; glycosaminoglycan biosynthesis; glycosaminoglycan formation; glycosaminoglycan synthesis
Parent terms: is a aminoglycan biosynthetic process; is a glycosaminoglycan metabolic process
Aspect: biological process
Evidence codes: IBA biological aspect of ancestor; IDA direct assay; IEA electronic annotation

Genes annotated directly (2):
- sqv-4 (UDP-glucose 6-dehydrogenase): involved in, IDA PMID:12391315; IBA; IEA
- sqv-2 (Beta-1,3-galactosyltransferase sqv-2): involved in, IDA PMID:12584198; IBA; IEA
